Organism: Homo sapiens
Source: ChIP-Atlas target genes
Method: ChIP-seq peaks within 1 kb of the transcription start site, averaged over public experiments; at most 1,000 genes are listed

Genes ranked by mean peak score (1000):
ZC3H10, FLOT1, EDC4, AMDHD2, SNAPC5, RAD23A, AKAP8, NRAS, SUMF2, DNAJB14, ATAT1, C18orf32, SYCE2, KRABD2, CUL7, EPN1, CHMP2A, PHF1, RIT1, SYNRG, POLG2, MAZ, SCRIB, DNAJC9, FAM131A,
GPN2, PRRT2, VEZF1, PGK1, RRP36, DVL2, CD68, SACK1E, PEX39, B3GALT4, SIRT7, VPS28, DDAH2, H1-2, C19orf53, H3C15, H3C14, H2BC4, H2AC6, SELENOH, DHPS, SCAMP3, POFUT4, SECISBP2, H2AC19,
H2AC18, JMJD7-PLA2G4B, JMJD7, H2BC11, H2AC11, THOC6, HCFC1R1, GTF2A2, PYGO2, LOC101928120, TUSC2, GGA2, UCKL1, NAT10, ZNF34, FDX2, PRKRIP1, PRKAG1, DHRS11, MAD1L1, CDH24, MTRNR2L2, PSMG1, HSD17B8, GCN1,
MSH4, COX20, CXorf38, HMCES, TLCD2, H4C12, MYG1, DAPK3, MAML1, H4C11, MRPL53, NDST2, VTI1B, TIMM13, VWA7, ZNF653, GRAMD2A, CCDC107, SCFD1, H2AC20, H2BC21, NPM3, C6orf47, NXF1, TMEM230,
ATP5F1E, DALRD3, TBK1, NAT14, ARFGAP2, MOV10, GMPPB, INPP5E, STYX, TAOK2, FAM228B, MDP1, CCDC24, IDI1, RPS15A, DYRK1B, RGL2, GET4, SF3B6, PNMA1, BAZ2A, PDCD2L, ABCF3, TEDC2, TOM1,
COX18, ZNF513, POMZP3, CCDC34, GATD3B, GATD3, SGSM3, TRIM37, ELK1, PWP2, LOC102724159, ABTB1, ROGDI, NOLC1, GANAB, H2AC21, NDUFB10, RBM4, CCDC138, INPP5K, CDK11A, PIP5KL1, NADSYN1, FLOT2, DONSON,
RILP, H2BC5, INTS15, SNX14, SH3BGRL3, VARS2, BACC1, SPOUT1, SRSF11, H4C3, DPH7, MRPL40, HIRA, CUL9, SLC38A2, CYRIB, NUDT17, KLHL11, TBCD, MLX, XRN1, UFSP1, H2BC12, TSFM, SURF6,
CTNNAL1, H3C2, USP21, H2AC12, HAX1, NOP2, C5orf24, H1-4, THAP3, H2AX, KIF2C, TAF10, BAG2, MAN2C1, RNF225, GSTO2, ABCB6, CSNK1G1, POLD1, MTA2, MRM1, CD320, ADARB1, DYNLT2B, UPF3A,
ZNF580, CRTC2, NANOS1, TUBGCP6, IKBKG, G6PD, CAPNS1, WDR6, MCCD1, TMEM223, GPAA1, CCDC85B, MTRNR2L8, MAPK8IP3, EPN2, CLN8, ADAT1, CCDC97, PCBP4, PMF1-BGLAP, PMF1, POLB, SEC14L1, PDF, AGO3,
IMPDH2, MST1, SAMD1, ZFP36L1, ICA1L, H4C2, C1QBP, RCE1, STAG1, MRPL28, GPS2, CDK16, ZNHIT2, ARL6IP4, PIM2, H4C16, TLL2, CAMK2N2, WBP1, CELF1, CISD3, ORAI3, PHLDA1, TLCD1, RHOF,
EXOSC6, RAB1B, ANAPC4, FAM174C, MRPL24, TFPT, PRPF31, PIP4K2B, SRA1, SREBF2, TTLL3, SLC12A6, LLGL2, PABPN1, GPR137, FADS2, H2AC4, SRSF4, RSRP1, VPS4A, NUMBL, POLR2C, IFRD2, H4C1, H3C1,
POM121C, TULP3, TAF2, ZNF581, MYL6, ACOX3, ACTN4, SRRT, CENPA, E2F3, NAPRT, H2BC18, MT2A, TMEM132A, DNAJC21, CEP192, C16orf46, WDR74, SNAP47, MRPL12, TUT1, RHOT2, CHEK1, PPP1R37, C12orf57,
HMGN2, PITPNM2, PDE4A, MMP24OS, MMP24-AS1-EDEM2, FNBP1, CCAR2, MRI1, FBXO22, ZFX, GCAT, SLC33A2, TYSND1, AP2M1, PNPLA6, ZNF446, HDAC10, TTC33, C8orf76, LRP2BP, ANKRD37, CDC6, VARS1, XXYLT1, FAM53B,
NECAB3, ADHFE1, ANKRD12, WBP1L, GPX1, SLC50A1, GDI1, ADK, H2BC17, H2AC17, PLPP5, LRCH3, PPFIA4, SP3, NOL7, CELSR3, ZBTB12, TIGD3, ELMO3, STX5, ADAMTS10, C11orf91, WDR83, SUOX, H4C9,
SEC31A, H3C4, SOD2, MPHOSPH8, YY1, JPT2, IL10RB, H3C13, B3GAT3, IAH1, JMJD8, WDR97, CYB561D1, TAF4, MVB12A, MAN2B1, CSKMT, C11orf98, SENP3, STRADA, NDUFS3, MATR3, KBTBD4, THOC5, UNC119,
ROPN1L, SELENOO, SLC25A10, TMEM179B, ATP6V0B, MROH6, IGF1R, NME3, CRK, EIF4A1, C5orf15, FBXO4, ABCA7, LBR, PRAF2, KRTCAP3, SRCAP, LOC730183, ZNF35, PPOX, CNPY2, LRRC73, CRELD1, FASTK, SLC35A2,
PAIP2, B4GALT2, KDM4B, GALE, LARP1, H2BC13, H2AC13, MTFR2, FBXO31, C1orf56, PTCH1, WDR73, MLXIP, RABGAP1, PSEN1, DIAPH1, CS, TAPBP, H3C7, MEMO1, AQP11, ISY1-RAB43, ISY1, DCAKD, H4C15,
H4C14, LMNB1, TRIM45, C7orf25, SIPA1, RASD1, ZNF587, DENND4B, PACS1, SLC25A17, MAP1LC3B, TRMU, ACAT2, PIDD1, KPNB1, PRMT3, DHX58, ZBTB45, CEMP1, PAK2, GTF2IRD2B, TRMT112, ENTREP3, HSD3B7, H3C12,
DECR2, PNRC1, EHBP1L1, COQ7, BAD, BCAP29, FBXW4, SFXN4, RABGEF1, UBTF, ADNP, HMGA1, C2, SETD5, BMI1, TRIM3, ZNF865, C6orf136, ZBTB22, TSPOAP1, GINS3, ANKH, SLC25A42, PRKDC, MCM4,
HNRNPUL1, AGBL2, SLC25A6, NRN1L, NDUFB2, PKM, SFT2D3, TCIRG1, CSRNP2, H2BC8, CLIC3, URGCP-MRPS24, URGCP, GABARAP, NME6, TMF1, SSH3, SMN2, SMN1, POP5, H2BC7, H2AC7, INTS1, ZNF451, H4C5,
TTYH2, GNE, APTX, ZNF584, GBA1, MROH1, DNAJC4, RRM1, GINS2, CDKN2A, CCNA2, ARF3, SEMA4B, LYPLA2, PLEC, DIDO1, TRIM25, FIS1, SMTN, PPP1R35, GLE1, SPATC1L, AK1, H3C10, VCP,
MED26, H2BC26, NR3C1, CCDC169-SOHLH2, CCDC169, EDEM1, TZMP1, BUD13, RCC2, ROMO1, NFS1, H2AC8, TSPAN31, DMPK, CAD, EXOG, PGGT1B, BLTP2, PURA, NFATC3, FBXL5, PTP4A1, SEC16A, C9orf163, MAP4K2,
MED16, EXT2, ECI1, MAT2B, HBQ1, TSSC4, ACTR8, TOR3A, VPS9D1, TOB2, RABIF, N4BP2, CALM2, ERLIN1, ARPC3, YRDC, C1orf122, DCK, PMM1, ZNF251, MLH3, MIF4GD, OSTC, SWSAP1, IRF2BP2,
YJU2B, MXD1, ZNF784, NCKIPSD, POLR3D, TOPORS, ETV6, NBPF1, MAPK1IP1L, SLC26A6, TMEM101, NAAA, ZNF410, ZNF696, TSTD1, FADS1, DNAAF8, ANKS3, CYBA, CACFD1, PCBP2, DCAF10, MCOLN1, WDR90, NEIL1,
ZNF782, PPIB, ATXN2L, RBAK-RBAKDN, RBAK, BSCL2, CFAP418, ZBTB11, HYKK, KMT2E, SPTBN5, ELOA, MIS18A, KLC2, QSER1, FBXL14, MADD, RSRC1, UBA2, TXLNA, AKAP5, DMAP1, ANKRD39, L3MBTL1, PSMB8,
SEMA4C, ZDHHC12, MFN2, SPSB2, DERA, TXN2, DPP3, CHD8, SERINC4, ORAI2, HYPK, SCO2, MFN1, BCL6, FBXL20, SLC39A13, SNTB2, CACNB3, USP19, ST6GALNAC6, ZNF517, MTIF3, PHF10, STX16, OVCA2,
KAT2A, SIX5, PSMB10, H2BC14, H2AC14, NUDT16L1, ARHGAP39, JADE2, ACVR2B, TFAM, TMEM35B, SCML1, POMT1, ITGB1BP2, SUPT16H, RAB5B, USF2, VPS39, FAM156B, TPM1, LAMTOR3, FANCC, ALDOC, GTF2IRD2, STIMATE-MUSTN1,
STIMATE, RHBDL1, NAA80, HYAL3, CLASRP, TTPAL, WHR1, DXO, H2BC15, H2AC15, MDK, RNF40, CFAP119, IVD, CDAN1, SLC25A22, PLEKHN1, ZBTB38, SFN, ARID1A, TOP3B, ANTKMT, LIFR, TEX52, PPIA,
EFCAB13, ST3GAL3, COA6, RPP21, PATZ1, KMT2A, PRKACA, MTF1, POLDIP3, HNRNPF, REEP2, SF1, FAM199X, KRI1, CNOT12, GOLGA1, ARHGEF12, LPCAT3, FARP2, LAMTOR5, KAT5, SEC14L2, DBP, TUBD1, RPS6KB1,
DNAJB4, COX8A, COQ3, ACADVL, COA3, CNTD1, PTEN, MAF1, KLLN, ZSCAN16, FBXO10, SQSTM1, CDC42EP2, RCOR3, UNC13D, SGF29, CYC1, FIGN, BBLN, NTAN1, SCN1B, RIN1, CHD9, MED15, ARRB1,
RASA4, PDCD6, TRAF4, POLR2J3, POLR2H, KIF27, LRPPRC, PUSL1, AMZ2, RRAGC, MARVELD2, DUT, PNKP, SLC71A1, DPM2, RPRML, OTUD5, DPY19L4, ZNF48, PPP1R15B, ZBED8, ZFTRAF1, SCAND1, LONP1, CATSPERD,
SORT1, CPSF1, WDR45, SPTAN1, HNRNPH1, ACAP3, SPPL2B, RUFY2, LSM7, PANK1, ALDH4A1, TBC1D22A, KDM3B, PRR7, SMARCD1, USP49, DNTTIP2, JMJD1C, RBM4B, RAB23, ZBTB2, KAT8, PPM1K, RBM15B, ZFAND2B,
MRPS26, COPS7B, SLC9B1, DDT, UBA52, STUB1, JOSD2, DDX56, C8orf82, GMCL1, NDUFA2, IK, WDR24, MIEN1, ADGRF3, RSPH10B2, RSPH10B, KPTN, E4F1, HSF4, H4C8, METTL8, DCAF17, LENG9, COPRS,
COMMD5, SLC30A7, FKBP2, CHUK, VPS35L, ZNF888, SLC5A3, MRPS6, DHRS13, NEU1, PCBP1, TMEM14B, PITX3, MSTO1, H2AC16, WDR27, C6orf120, CEND1, TEKTIP1, SF3A3, FAM219B, ADD1, SEC61A2, IPO4, GRWD1,
ERCC5, PNLDC1, DGCR8, TAF9B, NME2, AMFR, GLI4, SPEM1, TMEM267, CCNL2, MXRA7, SPAG1, IL17RA, SCAI, FBXL17, PATJ, MSL2, AURKAIP1, NR1H3, ATAD3A, DLK2, PCMTD2, GTF2H2C, ADAMTSL4, ZSWIM8,
SPIRE2, KAT6A, ING1, GAGE8, GAGE2E, GAGE2D, GAGE13, TNS2, GEMIN7, SSH2, QRICH1, C17orf75, ACRBP, PCBD2, PSMC3IP, TEX22, MRNIP, AXL, EIF2D, WDR75, RUSC1, MRPL10, LRRC46, CALM1, CNP,
NSUN6, MRPL38, CDK5R1, TMC4, CCDC88A, FUT8, TFAP4, SP2, ACIN1, RARS1, LAG3, DUSP5, STARD7, TGIF1, PPP4C, SLC35B2, NPAS2, LATS1, SPAG7, MTMR10, PMS1, FBXW5, MYNN, TTI2, PHF21A,
VAMP3, DIABLO, ARHGEF1, HNRNPL, ANKRD54, NOP53, MOB4, FANCG, PHF19, RPL37, CFAP206, GTF2H2, CATSPERQ, ZNF77, AJM1, EGLN2, BAG6, EEF1AKMT1, TENT4A, STMP1, MCMBP, NPB, IL11RA, HDAC7, PDPK1,
KRABD5, PLK1, ETV4, CMTM6, ALKBH7, GTSE1, EEF1G, MFSD1, EIF4EBP3, NARF, KTI12, EXTL2, CLOCK, NFAT5, RANGRF, NSD2, ROM1, EML3, ALOXE3, RUVBL1, PKNOX1, CHAF1B, GTF2H2C_2, COX19, STXBP2,
RAD54L2, DHRS4L1, CLTC, LSM14B, UBE2D3, FAM161A, ARL6IP6, CDK11B, ENO2, CDKL3, PHKG2, P4HA1, NDUFS7, PXDN, PRPF40A, TRAPPC3, MYCBP, ADIPOR1, PAQR4, DEAF1, ARHGEF28, TAF6L, IQCC, MICALL2, EPS8L2

Factor: CSTF2 (cleavage stimulation factor subunit 2)
